Organism: Xenopus tropicalis
Source: Gene Ontology annotations
Aspect: biological process
Evidence codes: IEA electronic annotation

Genes annotated directly (1):
- serpinc1 (serpin peptidase inhibitor, clade C (antithrombin), member 1): acts upstream of or within, IEA

Further genes annotated to more specific terms (15):
cpb2, f2, f2r, fga, fgb, fgg, fgl1a, fgl1b, klkb1, kng1, plg, serpine1, serpine2, serpinf2, tmx1

GO term: regulation of blood coagulation
Any process that modulates the frequency, rate or extent of blood coagulation.
Identifier: GO:0030193
Parent terms: is a regulation of response to external stimulus; is a regulation of coagulation; is a regulation of wound healing; is a regulation of hemostasis
Regulates: regulates blood coagulation
Child terms with annotated genes: positive regulation of blood coagulation (3); negative regulation of blood coagulation (12); regulation of fibrinolysis (2)
